Set: CCLF PEDS 0003 T
Species: Homo sapiens
Database: Enrichr library DepMap CRISPR GeneDependency CellLines 2023
Set type: genes whose CRISPR knockout reduces the fitness of a cancer cell line
Resource: https://depmap.org/

Genes (371):
ABHD11, ACD, ACE, ACTN1, ACTN4, ADGRA3, ADPGK, AKIRIN1, ALKBH7, APC, APEX2, ARL5C, ARPC2, ATF6B, ATP1B3, ATP23, ATRX, ATXN1, ATXN1L, B3GNT9, BARD1, BCAP31, BCDIN3D, BET1, BICRA,
BMF, BMPR1A, BRAT1, BRWD1, C16orf95, C8orf33, C9orf78, CACNB3, CACNG1, CAMKK2, CCDC51, CCDC9, CDIN1, CDS2, CEACAM7, CENPF, CENPX, CEP295, CEP55, CHTF18, CIT, CLTB, COA5, COA7, COG4,
COP1, COPS9, COQ2, COX11, COX5B, COX6B1, COX6C, CRLF3, CSAD, CSH2, CSNK1D, CTC1, CUTA, CXCL2, CYP4B1, DACH1, DAXX, DDA1, DDX1, DDX4, DET1, DKK1, DLST, DNAJB11, DNAJB12,
DNLZ, DOLK, DPH7, DRAP1, DUXA, DYRK1A, EDEM2, EED, EEF1E1, EEFSEC, EGLN1, EIF5B, EPOP, ERAL1, ESCO2, EXOC2, EXOC8, F3, FAF2, FAM174C, FAM219A, FAM50A, FANCD2, FASTKD5, FDX1,
FGFBP3, FNDC10, FOXN3, GATAD2A, GATB, GBP4, GCN1, GET4, GLRX5, GOLGA6B, GOLGA8N, H3C1, H3C7, HAP1, HAPLN4, HAPSTR1, HARS2, HDGFL2, HDHD5, HDIP1, HIGD2A, HLA-A, HNRNPA1, HNRNPA2B1, HNRNPD,
HOXD11, HOXD13, HSD17B10, HSD17B12, HSPA14, HUS1, IER3IP1, IFRD2, IGLON5, IL40, INS, INTS10, IRS2, ITGA9, JTB, KAT2A, KAT7, KATNB1, KDM8, KIAA1143, KIF18B, KLF16, KLHL27, KNTC1, KRT12,
KRT33A, KRTAP17-1, KRTAP4-3, LAMTOR4, LARP1, LARS2, LEMD2, LGALS9B, LIAS, LLPH, LOXL3, LRRC37A3, LSM12, MAEA, MALSU1, MANF, MBNL1, MCMBP, MDM2, MDM4, MED10, MED19, MED7, METTL17, MICOS10,
MIEN1, MIPEP, MOK, MRM2, MRPL13, MRPL14, MRPL15, MRPL17, MRPL18, MRPL23, MRPL28, MRPL3, MRPL40, MRPL44, MRPL47, MRPL48, MRPL50, MRPL51, MRPL9, MRPS15, MRPS18B, MRPS25, MRPS27, MRPS28, MRPS30,
MRPS31, MRPS6, MRPS7, MRPS9, MTCH2, MTRF1L, MUS81, NAF1, NCK1, NDUFA1, NDUFA13, NDUFA5, NDUFA6, NDUFA8, NDUFAF4, NDUFB6, NDUFB8, NDUFV1, NIPBL, NPB, NR2C2, NSMCE2, NSMCE4A, NSUN4, NUTM2A,
NUTM2F, NWD1, OR10C1, OR2V1, OR4B1, OR4K1, OR4N2, OXSM, OXTR, PARS2, PCDHA2, PDCD5, PDCD6IP, PDE12, PEF1, PI4KB, PIK3CA, PIK3R2, POGZ, POLG, POLG2, POLR2M, POU2F1, PPIH, PPM1D,
PPM1G, PPT2, PRDM10, PRKRIP1, PRORP, PRPF39, PSTK, PTBP1, PTK6, PTTG1, PUS1, PYURF, RAB13, RABL2A, RAC3, RANBP3, RARS2, RASA4, RBM34, RCC1L, RFWD3, RGP1, RHBDF1, RHOA, RILPL1,
RMI2, RNF168, RNF40, RPUSD4, RSRC2, RTRAF, SAMD4A, SCARF1, SCNM1, SCTR, SCYL1, SEPHS2, SETDB1, SHC1, SIGLEC11, SIRT7, SLC25A26, SLC26A11, SLC2A1, SLC30A9, SLC39A10, SLC3A2, SLC4A7, SLC7A1, SLIRP,
SMARCD2, SMIM3, SMIM7, SNAP29, SOCS7, SOX15, SOX2, SREK1, SSBP1, STARD7, STK11, STN1, STT3A, SUCLA2, TACC3, TADA2A, TAF6L, TBC1D10C, TBC1D28, TBC1D31, TCERG1, TIPRL, TKT, TMCO4, TMEM167A,
TMEM242, TMEM41B, TMEM50B, TMOD4, TMX2, TNFRSF12A, TOR2A, TPRKB, TRIM61, TRMT1L, TRMT6, TRNAU1AP, TRUB2, TSC22D2, TSFM, TSLIG3B, TUBE1, TWF1, TWNK, TXNRD1, UBE2H, UBE2J2, UBE2Z, UBIAD1, USE1,
VCAN, VPS45, VTI1B, VWA8, WARS2, WDR83OS, YIPF5, YPEL1, YWHAG, ZBTB24, ZC3HC1, ZEB1, ZFP69, ZMYND8, ZNF217, ZNF417, ZNF425, ZNF593, ZNF622, ZNF662, ZNHIT1
